NPY2R (Homo sapiens): relations recorded in curated interaction databases

NPY2R interacts with ACAD10 (IntAct/BioGRID) [PMID 28514442, 33961781]; ADCK1 (IntAct/BioGRID) [PMID 28514442, 33961781]; APEX1 (IntAct/BioGRID) [PMID 30021884]; ARFGEF1 (IntAct/BioGRID) [PMID 28514442, 33961781]; ARFGEF3 (IntAct/BioGRID) [PMID 28514442, 33961781]; ATM (IntAct/BioGRID) [PMID 28514442, 33961781]; BTAF1 (IntAct/BioGRID) [PMID 28514442, 33961781]; CAND2 (IntAct/BioGRID) [PMID 28514442, 33961781]; CIP2A (IntAct/BioGRID) [PMID 28514442, 33961781]; COG2 (IntAct/BioGRID) [PMID 28514442, 33961781]; COG4 (BioGRID) [PMID 33961781]; COG6 (IntAct/BioGRID) [PMID 28514442, 33961781]; COQ5 (IntAct/BioGRID) [PMID 28514442, 33961781]; DMXL2 (IntAct/BioGRID) [PMID 28514442, 33961781]; DNAAF5 (BioGRID) [PMID 33961781]; ECPAS (IntAct/BioGRID) [PMID 28514442, 33961781]; EVI5L (IntAct/BioGRID) [PMID 28514442, 33961781]; EXOC5 (IntAct/BioGRID) [PMID 28514442, 33961781]; EXOC6 (IntAct/BioGRID) [PMID 28514442, 33961781]; EXOC8 (BioGRID) [PMID 33961781]; FANCA (IntAct/BioGRID) [PMID 28514442, 33961781]; FASTKD1 (IntAct/BioGRID) [PMID 28514442, 33961781]; FASTKD3 (IntAct/BioGRID) [PMID 28514442, 33961781]; FASTKD5 (IntAct/BioGRID) [PMID 28514442, 33961781]; FDXR (IntAct/BioGRID) [PMID 28514442, 33961781].
NPY2R interacts with FLT4 (IntAct/BioGRID) [PMID 28514442, 33961781]; GBF1 (IntAct/BioGRID) [PMID 28514442, 33961781]; GCN1 (IntAct/BioGRID) [PMID 28514442]; GPD2 (IntAct/BioGRID) [PMID 28514442]; HNF1A (BIND) [PMID 14988562]; HTT (IntAct/BioGRID) [PMID 28514442, 33961781]; INTS1 (IntAct/BioGRID) [PMID 28514442, 33961781]; INTS5 (IntAct/BioGRID) [PMID 28514442, 33961781]; IPO13 (IntAct/BioGRID) [PMID 28514442, 33961781]; LTN1 (IntAct/BioGRID) [PMID 28514442, 33961781]; MMS22L (IntAct/BioGRID) [PMID 28514442, 33961781]; MON2 (BioGRID) [PMID 33961781]; MTFR2 (IntAct/BioGRID) [PMID 28514442]; MTOR (IntAct/BioGRID) [PMID 28514442, 33961781]; MZT2B (IntAct/BioGRID) [PMID 28514442, 33961781]; NOCT (IntAct/BioGRID) [PMID 28514442, 33961781]; NPY (HPRD) [PMID 9001438]; NT5C1A (IntAct/BioGRID) [PMID 28514442, 33961781]; OPA1 (IntAct/BioGRID) [PMID 28514442]; ORMDL2 (IntAct/BioGRID) [PMID 28514442, 33961781]; PAM16 (IntAct/BioGRID) [PMID 28514442]; PDK1 (BioGRID) [PMID 33961781]; PI4KA (IntAct/BioGRID) [PMID 28514442, 33961781]; PRAME (IntAct/BioGRID) [PMID 28514442, 33961781]; PRKDC (BioGRID) [PMID 33961781].
NPY2R interacts with PYY (IntAct/HPRD) [PMID 11408607, 23597562]; RARS2 (IntAct/BioGRID) [PMID 28514442, 33961781]; RGS12 (HPRD) [PMID 9651375]; RTL8C (IntAct/BioGRID) [PMID 28514442, 33961781]; RUSF1 (IntAct/BioGRID) [PMID 28514442, 33961781]; SIMC1 (IntAct/BioGRID) [PMID 28514442, 33961781]; SLC25A17 (IntAct/BioGRID) [PMID 28514442, 33961781]; SLC35F1 (IntAct/BioGRID) [PMID 28514442, 33961781]; TELO2 (IntAct/BioGRID) [PMID 28514442]; TPR (IntAct/BioGRID) [PMID 30021884]; TRAPPC5 (IntAct/BioGRID) [PMID 28514442]; TRARG1 (BioGRID) [PMID 32296183]; TTK (IntAct/BioGRID) [PMID 28514442, 33961781]; TUBGCP2 (IntAct/BioGRID) [PMID 28514442, 33961781]; XPO1 (BioGRID) [PMID 33961781]; XPO6 (IntAct/BioGRID) [PMID 28514442].